# hamel cerebro-palato-cardiac syndrome

Organism: Homo sapiens
Source: GenCC gene-disease validity submissions

Genes (1):
- PQBP1 (polyglutamine binding protein 1): supportive (x-linked, Orphanet)

Identifier: MONDO:0019767
